Organism: Drosophila melanogaster
Source: FlyEnrichr library GO Biological Process GeneRIF Predicted zscore
Set type: genes predicted for the term from their co-expression with genes already linked to it

Genes (99):
Acf ADD1 ago asp Bap170 bin3 Blm Brca2 BRWD3 btz Bub1 Capr Cenp-C Chd1 chif CoRest Cp190 Cul1 CycA CycE dco del dom drosha dup
dx E(bx) E23 east elg1 enok G9a Girdin Gug gwl H hang Hmr hop Jarid2 Kdm5 kis l(3)mbt lin lola mask mbt Mi-2 mld mnb
mod(mdg4) msk msl-1 Mgtor mu2 mud mus101 nej nito Nup153 Nup358 Nup98-96 osa otu ovo Pcl Polr2A polybromo Ranbp21 raptor Rbf rictor rig rno Rox8
Sas-4 Scm Sec16 Set8 Sfmbt skd slpr smg snama SoYb spd-2 spn-E srl stwl Tlk Top1 Top2 Topors tral Tsc1 wisp woc yem zld

Gene list: histone methylation (GO:0016571)
